# negative regulation of transcription elongation by RNA polymerase II

Organism: Xenopus tropicalis
Source: Gene Ontology annotations
Aspect: biological process
Evidence codes: IBA biological aspect of ancestor; ISS sequence or structural similarity

Any process that stops, prevents, or reduces the frequency, rate or extent of transcription elongation, the extension of an RNA molecule after transcription initiation and promoter clearance by the addition of ribonucleotides, catalyzed by RNA polymerase II.

Genes annotated directly (1):
- rnf168 (ring finger protein 168, E3 ubiquitin protein ligase): acts upstream of or within, ISS

Genes annotated directly: involved in, IBA (4):
- nelfa (negative elongation factor complex member A)
- nelfb (negative elongation factor complex member B)
- nelfcd (negative elongation factor complex member C/D)
- nelfe (negative elongation factor complex member E)

Identifier: GO:0034244
Synonyms: negative regulation of RNA elongation from RNA polymerase II promoter; negative regulation of transcription elongation from RNA polymerase II promoter
Parent terms: is a negative regulation of DNA-templated transcription, elongation; is a regulation of transcription elongation by RNA polymerase II
Regulates: negatively regulates transcription elongation by RNA polymerase II
